# Id1 (inhibitor of DNA binding 1, HLH protein)

Organism: Mus musculus
Source: RegNetwork

Targets (6):
Cops5, Myod1, Tcf12, Tcf4, Tlx3, Yap1
